microRNA set: CUUGCAA
Species: Gallus gallus
Database: miEAA, miRBase Seed family mature

microRNAs (1):
- gga-miR-3531-3p
